Organism: Homo sapiens
Source: miEAA, TransmiR Transcription factors precursor

microRNAs (14):
- hsa-mir-10396a
- hsa-mir-10a
- hsa-mir-1181
- hsa-mir-12136
- hsa-mir-330
- hsa-mir-3648-2
- hsa-mir-4267
- hsa-mir-4323
- hsa-mir-4424
- hsa-mir-4485
- hsa-mir-6843
- hsa-mir-6872
- hsa-mir-9-2
- hsa-mir-9-3

microRNA set: JMJD6
